GO term: presynapse organization
Species: Macaca mulatta
Database: Gene Ontology annotations
Description: A process that is carried out at the cellular level which results in the assembly, arrangement of constituent parts, or disassembly of a presynapse.
Identifier: GO:0099172
Synonyms: presynapse development; presynapse organisation
Parent terms: is a cellular component organization; part of synapse organization
Child terms with annotated genes: terminal button organization (1); presynapse assembly (13); presynaptic cytoskeleton organization (3)
Aspect: biological process
Evidence codes: IEA electronic annotation

Genes annotated directly (2):
- C5AR1 (complement C5a receptor 1): involved in, IEA
- PCLO (piccolo presynaptic cytomatrix protein): involved in, IEA

Further genes annotated to more specific terms (14):
BSN CADM1 CAP2 CNTN5 DVL1 LRP4 NLGN1 NLGN2 NLGN3 NLGN4X NLGN4Y PCDH17 PTPRD TLN2
